Organism: Homo sapiens
Source: Harmonizome dataset Pathway Commons Protein-Protein Interactions
Set type: interacting protein
Association: protein-protein associations from low-throughput or high-throughput protein-protein interaction data
Measurement: association by data aggregation

Genes (1):
- UBC (ubiquitin C)

Set: ST7L
suppression of tumorigenicity 7 like. This gene was identified by its similarity to the ST7 tumor suppressor gene found in the chromosome 7q31 region. This gene is clustered in a tail-to-tail manner with the WNT2B gene in a chromosomal region known to be deleted and rearranged in a variety of cancers. Several transcript variants encoding many different isoforms have been described, but some have not been fully characterized. [provided by RefSeq, Feb 2011] (NCBI Entrez Gene Database, 54879)
Link: http://www.ncbi.nlm.nih.gov/gene/54879
